Compound: PD148413
Species: Homo sapiens
Database: Probes & Drugs

Targets (19):
- APEX1 (apurinic/apyrimidinic endodeoxyribonuclease 1): biochemical pActivity 4.85
- BLM (BLM RecQ like helicase): biochemical pActivity 4.6
- CFTR (CF transmembrane conductance regulator): biochemical pActivity 5.39
- FTL (ferritin light chain): biochemical pActivity 4.4
- GAA (alpha glucosidase): biochemical pActivity 4.25
- GLF: biochemical pActivity 6.21
- GOPC (golgi associated PDZ and coiled-coil motif containing): biochemical pActivity 5.39
- KEAP1 (kelch like ECH associated protein 1): biochemical pActivity 6.06
- KMT2A (lysine methyltransferase 2A): biochemical pActivity 5.0
- L3MBTL1 (L3MBTL histone methyl-lysine binding protein 1): biochemical pActivity 4.9
- LMNA (lamin A/C): biochemical pActivity 4.85
- MAPK1 (mitogen-activated protein kinase 1): biochemical pActivity 4.85
- MAPT (microtubule associated protein tau): biochemical pActivity 5.1
- MEN1 (menin 1): biochemical pActivity 5.0
- NFE2L2 (NFE2 like bZIP transcription factor 2): biochemical pActivity 6.06
- POLB (DNA polymerase beta): biochemical pActivity 4.7
- RECQL (RecQ like helicase): biochemical pActivity 5.45
- THRB (thyroid hormone receptor beta): biochemical pActivity 4.6
- USP2 (ubiquitin specific peptidase 2): biochemical pActivity 5.0
